ECM-receptor interaction
Homo sapiens, miEAA, KEGG mature

microRNAs (982):
hsa-miR-4784, hsa-miR-4481, hsa-miR-2467-3p, hsa-miR-520c-5p, hsa-miR-511-3p, hsa-miR-4457, hsa-miR-1250-3p, hsa-miR-129-1-3p, hsa-miR-4791, hsa-miR-3130-3p, hsa-miR-20a-5p, hsa-miR-507, hsa-let-7d-5p, hsa-miR-760, hsa-miR-4771, hsa-miR-3187-5p, hsa-miR-516b-3p, hsa-miR-5008-5p, hsa-miR-7851-3p, hsa-miR-513c-3p, hsa-miR-4723-5p, hsa-miR-6856-5p, hsa-miR-3121-5p, hsa-miR-513a-3p, hsa-miR-6817-5p,
hsa-miR-450b-5p, hsa-miR-4729, hsa-miR-5089-3p, hsa-miR-4736, hsa-miR-4799-5p, hsa-miR-892b, hsa-miR-4747-5p, hsa-miR-4504, hsa-miR-1205, hsa-miR-19b-3p, hsa-miR-548as-5p, hsa-miR-6832-3p, hsa-miR-25-3p, hsa-miR-320a-3p, hsa-miR-222-5p, hsa-miR-325, hsa-miR-7843-3p, hsa-miR-7151-3p, hsa-miR-6870-5p, hsa-miR-8064, hsa-miR-758-3p, hsa-miR-7109-5p, hsa-miR-637, hsa-miR-4691-3p, hsa-miR-211-5p,
hsa-miR-548aa, hsa-miR-1307-3p, hsa-miR-26a-5p, hsa-miR-4264, hsa-miR-3672, hsa-miR-6826-3p, hsa-miR-4675, hsa-miR-1226-3p, hsa-miR-6515-3p, hsa-miR-664b-3p, hsa-miR-519d-3p, hsa-miR-196a-3p, hsa-miR-199b-3p, hsa-miR-6744-5p, hsa-miR-150-5p, hsa-miR-3132, hsa-miR-4789-3p, hsa-miR-3941, hsa-miR-3910, hsa-miR-6819-5p, hsa-miR-4522, hsa-miR-5580-3p, hsa-miR-6895-3p, hsa-miR-384, hsa-miR-6716-5p,
hsa-miR-6854-5p, hsa-miR-6885-3p, hsa-miR-3667-3p, hsa-miR-518e-5p, hsa-miR-8485, hsa-miR-6126, hsa-miR-152-3p, hsa-miR-30c-1-3p, hsa-miR-3122, hsa-miR-148b-3p, hsa-miR-5696, hsa-miR-5694, hsa-miR-762, hsa-miR-4797-3p, hsa-miR-19a-3p, hsa-miR-6799-5p, hsa-miR-7-5p, hsa-miR-411-5p, hsa-miR-608, hsa-miR-4678, hsa-miR-552-5p, hsa-miR-567, hsa-miR-449c-5p, hsa-miR-185-5p, hsa-miR-376a-3p,
hsa-miR-129-5p, hsa-miR-4709-3p, hsa-miR-3609, hsa-miR-1909-3p, hsa-miR-6847-5p, hsa-miR-6727-3p, hsa-miR-3187-3p, hsa-miR-223-3p, hsa-miR-92b-3p, hsa-miR-4766-5p, hsa-miR-4793-5p, hsa-miR-8070, hsa-miR-4793-3p, hsa-miR-1293, hsa-miR-92a-3p, hsa-miR-8073, hsa-miR-7162-5p, hsa-miR-4761-5p, hsa-miR-548d-3p, hsa-miR-499b-5p, hsa-miR-4263, hsa-miR-548aj-3p, hsa-miR-4482-3p, hsa-miR-382-3p, hsa-miR-548x-3p,
hsa-miR-365b-3p, hsa-miR-6890-5p, hsa-miR-3126-3p, hsa-miR-3686, hsa-miR-3923, hsa-miR-6512-3p, hsa-miR-6516-5p, hsa-miR-6752-5p, hsa-miR-1972, hsa-miR-6090, hsa-miR-346, hsa-miR-143-3p, hsa-miR-3614-5p, hsa-miR-4756-3p, hsa-miR-130b-3p, hsa-miR-128-3p, hsa-miR-1288-5p, hsa-miR-520d-5p, hsa-miR-4521, hsa-miR-4308, hsa-miR-548bb-3p, hsa-miR-193b-3p, hsa-miR-497-5p, hsa-miR-5007-3p, hsa-miR-6086,
hsa-miR-1587, hsa-miR-4803, hsa-miR-3929, hsa-miR-383-3p, hsa-miR-3619-3p, hsa-miR-4262, hsa-miR-6881-3p, hsa-miR-5004-3p, hsa-miR-934, hsa-miR-3190-5p, hsa-miR-4469, hsa-miR-18b-5p, hsa-miR-1255a, hsa-miR-4465, hsa-miR-4769-3p, hsa-miR-6836-3p, hsa-miR-6804-5p, hsa-miR-6889-5p, hsa-miR-183-3p, hsa-miR-31-5p, hsa-miR-3665, hsa-miR-4505, hsa-miR-5195-3p, hsa-miR-106b-5p, hsa-miR-5787,
hsa-miR-138-1-3p, hsa-miR-412-3p, hsa-miR-4326, hsa-miR-30b-3p, hsa-miR-631, hsa-miR-4637, hsa-miR-1273h-5p, hsa-miR-520b-3p, hsa-miR-548i, hsa-miR-4302, hsa-miR-199a-5p, hsa-miR-580-5p, hsa-miR-6732-3p, hsa-miR-4753-5p, hsa-miR-744-5p, hsa-miR-3922-5p, hsa-miR-3133, hsa-miR-6722-3p, hsa-miR-4655-5p, hsa-miR-562, hsa-miR-4276, hsa-miR-4458, hsa-miR-5094, hsa-miR-4804-3p, hsa-miR-380-3p,
hsa-miR-302d-3p, hsa-miR-378a-3p, hsa-miR-5739, hsa-miR-6798-5p, hsa-miR-4646-5p, hsa-miR-1827, hsa-miR-222-3p, hsa-miR-5091, hsa-miR-4271, hsa-miR-656-3p, hsa-miR-3153, hsa-miR-619-5p, hsa-miR-6867-5p, hsa-miR-302b-5p, hsa-miR-510-3p, hsa-let-7c-5p, hsa-miR-1305, hsa-miR-1470, hsa-miR-4781-5p, hsa-miR-4452, hsa-miR-30a-3p, hsa-miR-604, hsa-miR-6884-5p, hsa-miR-24-3p, hsa-miR-4493,
hsa-miR-7110-5p, hsa-miR-6845-5p, hsa-miR-6767-5p, hsa-miR-6839-5p, hsa-miR-6515-5p, hsa-miR-200b-3p, hsa-miR-154-3p, hsa-miR-4294, hsa-miR-423-5p, hsa-miR-125b-5p, hsa-miR-297, hsa-miR-4524b-3p, hsa-miR-4525, hsa-miR-6760-5p, hsa-miR-4716-3p, hsa-miR-302f, hsa-miR-6846-3p, hsa-miR-3675-3p, hsa-miR-4665-5p, hsa-miR-135b-3p, hsa-miR-6829-5p, hsa-miR-373-5p, hsa-miR-449a, hsa-miR-4694-5p, hsa-miR-616-5p,
hsa-miR-4741, hsa-miR-650, hsa-miR-6842-5p, hsa-miR-3175, hsa-miR-4433a-3p, hsa-miR-495-5p, hsa-miR-548a-5p, hsa-let-7g-5p, hsa-miR-1910-5p, hsa-miR-3919, hsa-miR-625-3p, hsa-miR-20b-3p, hsa-miR-448, hsa-miR-149-3p, hsa-miR-4529-5p, hsa-miR-1908-5p, hsa-miR-520g-5p, hsa-miR-4518, hsa-miR-7112-3p, hsa-miR-140-3p, hsa-miR-5003-5p, hsa-miR-1324, hsa-miR-4316, hsa-miR-514b-5p, hsa-miR-10a-5p,
hsa-miR-99a-5p, hsa-miR-190a-3p, hsa-miR-6891-5p, hsa-miR-8054, hsa-miR-7853-5p, hsa-miR-30a-5p, hsa-miR-508-5p, hsa-miR-3191-5p, hsa-miR-940, hsa-miR-518f-5p, hsa-miR-769-3p, hsa-miR-488-3p, hsa-miR-4778-3p, hsa-miR-4795-3p, hsa-miR-299-3p, hsa-miR-6733-3p, hsa-miR-1294, hsa-miR-4255, hsa-miR-29b-3p, hsa-miR-6818-3p, hsa-let-7b-3p, hsa-miR-411-3p, hsa-miR-4284, hsa-miR-6071, hsa-miR-548aq-3p,
hsa-miR-6848-3p, hsa-miR-3973, hsa-miR-330-3p, hsa-miR-127-5p, hsa-miR-769-5p, hsa-miR-6516-3p, hsa-miR-636, hsa-miR-29b-1-5p, hsa-miR-4666b, hsa-miR-3978, hsa-miR-522-5p, hsa-miR-548ap-5p, hsa-miR-4701-3p, hsa-miR-4642, hsa-miR-6817-3p, hsa-miR-7154-3p, hsa-miR-670-3p, hsa-miR-92a-2-5p, hsa-miR-3162-5p, hsa-miR-515-5p, hsa-miR-449b-5p, hsa-miR-6739-5p, hsa-miR-4495, hsa-miR-335-5p, hsa-miR-3149,
hsa-miR-335-3p, hsa-miR-576-5p, hsa-miR-509-3p, hsa-miR-3129-5p, hsa-miR-363-3p, hsa-miR-205-5p, hsa-miR-6751-5p, hsa-miR-4714-3p, hsa-miR-6506-5p, hsa-miR-4725-3p, hsa-miR-6874-3p, hsa-miR-6864-3p, hsa-miR-378j, hsa-miR-6780b-5p, hsa-miR-580-3p, hsa-miR-6830-3p, hsa-miR-548at-5p, hsa-miR-557, hsa-miR-3664-5p, hsa-miR-526b-3p, hsa-miR-548s, hsa-miR-5586-3p, hsa-miR-3613-3p, hsa-miR-4716-5p, hsa-miR-4695-5p,
hsa-miR-548am-3p, hsa-miR-324-5p, hsa-miR-7515, hsa-miR-5695, hsa-miR-517-5p, hsa-miR-3611, hsa-miR-6842-3p, hsa-miR-6720-5p, hsa-miR-6811-5p, hsa-miR-9-5p, hsa-miR-3622b-5p, hsa-miR-6500-3p, hsa-miR-105-5p, hsa-miR-27b-5p, hsa-miR-300, hsa-miR-15b-5p, hsa-miR-6893-5p, hsa-miR-6825-5p, hsa-miR-196b-5p, hsa-miR-3922-3p, hsa-miR-495-3p, hsa-miR-3170, hsa-miR-6733-5p, hsa-miR-625-5p, hsa-miR-4494,
hsa-miR-6736-5p, hsa-miR-9-3p, hsa-miR-4291, hsa-miR-4756-5p, hsa-miR-498-5p, hsa-miR-197-3p, hsa-miR-548ad-5p, hsa-miR-4639-3p, hsa-miR-548aq-5p, hsa-miR-197-5p, hsa-miR-1236-3p, hsa-miR-4667-3p, hsa-miR-765, hsa-miR-548g-5p, hsa-miR-6741-3p, hsa-miR-4776-5p, hsa-miR-425-5p, hsa-miR-4281, hsa-miR-4266, hsa-miR-320c, hsa-miR-4257, hsa-miR-7-1-3p, hsa-miR-1296-3p, hsa-miR-6737-5p, hsa-miR-204-3p,
hsa-miR-520d-3p, hsa-miR-192-3p, hsa-miR-6824-3p, hsa-miR-4430, hsa-let-7a-5p, hsa-miR-6866-3p, hsa-miR-365a-3p, hsa-miR-5590-3p, hsa-miR-4656, hsa-miR-548ap-3p, hsa-miR-4659b-3p, hsa-miR-3692-5p, hsa-miR-34b-5p, hsa-miR-548ab, hsa-miR-4270, hsa-miR-6793-3p, hsa-miR-1255b-5p, hsa-miR-6860, hsa-miR-1301-3p, hsa-miR-2682-5p, hsa-miR-6887-3p, hsa-miR-590-5p, hsa-miR-221-5p, hsa-miR-3202, hsa-miR-4743-3p,
hsa-miR-664a-5p, hsa-miR-887-5p, hsa-miR-3121-3p, hsa-miR-6808-5p, hsa-miR-5693, hsa-miR-148b-5p, hsa-miR-6829-3p, hsa-miR-372-3p, hsa-miR-4794, hsa-miR-518d-5p, hsa-miR-216a-5p, hsa-miR-548o-3p, hsa-miR-759, hsa-miR-6843-3p, hsa-let-7f-5p, hsa-miR-1262, hsa-miR-4709-5p, hsa-miR-133a-3p, hsa-miR-612, hsa-miR-505-3p, hsa-miR-5584-5p, hsa-miR-4657, hsa-miR-542-3p, hsa-miR-539-5p, hsa-miR-8066,
hsa-miR-509-5p, hsa-miR-107, hsa-miR-5589-3p, hsa-miR-6758-5p, hsa-miR-4659a-3p, hsa-miR-93-5p, hsa-miR-939-3p, hsa-miR-302c-3p, hsa-miR-6884-3p, hsa-miR-3065-5p, hsa-miR-6872-3p, hsa-miR-195-5p, hsa-miR-6840-3p, hsa-miR-3116, hsa-miR-6756-5p, hsa-miR-1233-3p, hsa-miR-3137, hsa-miR-6742-3p, hsa-miR-29a-3p, hsa-miR-376a-5p, hsa-miR-2278, hsa-miR-4511, hsa-miR-21-5p, hsa-miR-4500, hsa-miR-4520-3p,
hsa-miR-6787-5p, hsa-miR-4768-5p, hsa-miR-6777-5p, hsa-miR-708-3p, hsa-miR-432-3p, hsa-miR-4745-5p, hsa-miR-7114-5p, hsa-miR-6833-3p, hsa-miR-4732-5p, hsa-miR-4708-5p, hsa-miR-6757-5p, hsa-miR-516a-3p, hsa-miR-662, hsa-miR-125a-3p, hsa-miR-6768-3p, hsa-miR-4693-5p, hsa-miR-4790-3p, hsa-miR-548aj-5p, hsa-miR-1285-3p, hsa-miR-548o-5p, hsa-miR-5681a, hsa-miR-223-5p, hsa-miR-6089, hsa-miR-1228-3p, hsa-miR-6728-3p,
hsa-miR-665, hsa-miR-520c-3p, hsa-miR-125a-5p, hsa-miR-4796-3p, hsa-miR-6807-5p, hsa-miR-100-5p, hsa-miR-1229-3p, hsa-miR-4484, hsa-miR-5196-3p, hsa-miR-708-5p, hsa-miR-194-5p, hsa-miR-134-5p, hsa-miR-510-5p, hsa-miR-519b-5p, hsa-miR-17-5p, hsa-miR-7106-5p, hsa-miR-6880-5p, hsa-miR-5706, hsa-miR-32-5p, hsa-miR-328-3p, hsa-miR-6808-3p, hsa-miR-5001-3p, hsa-miR-3913-5p, hsa-miR-3605-5p, hsa-miR-5689,
hsa-miR-125b-1-3p, hsa-miR-574-5p, hsa-miR-193a-3p, hsa-miR-3680-3p, hsa-miR-877-3p, hsa-miR-491-5p, hsa-miR-302a-3p, hsa-miR-6511a-5p, hsa-miR-548au-5p, hsa-miR-4450, hsa-miR-142-5p, hsa-miR-569, hsa-miR-647, hsa-miR-7159-5p, hsa-miR-1910-3p, hsa-miR-8084, hsa-miR-4501, hsa-miR-6780a-5p, hsa-miR-6499-3p, hsa-miR-6762-5p, hsa-miR-6132, hsa-miR-4438, hsa-miR-494-3p, hsa-miR-34c-5p, hsa-miR-6730-5p,
hsa-miR-8077, hsa-miR-3529-5p, hsa-miR-4739, hsa-miR-3193, hsa-miR-3612, hsa-miR-3606-3p, hsa-miR-4720-5p, hsa-miR-299-5p, hsa-miR-4498, hsa-miR-4478, hsa-miR-891b, hsa-miR-4789-5p, hsa-miR-361-3p, hsa-miR-4799-3p, hsa-miR-6818-5p, hsa-miR-3192-5p, hsa-miR-199a-3p, hsa-miR-675-3p, hsa-miR-6855-5p, hsa-miR-1287-5p, hsa-miR-330-5p, hsa-miR-5680, hsa-miR-5000-5p, hsa-miR-500b-3p, hsa-miR-1468-3p,
hsa-miR-4719, hsa-miR-148a-3p, hsa-miR-548f-5p, hsa-miR-4727-5p, hsa-miR-4279, hsa-miR-548c-3p, hsa-miR-5192, hsa-miR-7158-3p, hsa-miR-3689b-3p, hsa-miR-6790-5p, hsa-miR-6812-5p, hsa-miR-3664-3p, hsa-miR-4325, hsa-miR-8062, hsa-miR-548j-5p, hsa-miR-135b-5p, hsa-miR-212-5p, hsa-miR-487a-3p, hsa-miR-1253, hsa-miR-148a-5p, hsa-miR-302e, hsa-miR-4760-3p, hsa-let-7i-5p, hsa-miR-6857-5p, hsa-miR-101-3p,
hsa-miR-4306, hsa-miR-136-3p, hsa-miR-6747-5p, hsa-miR-146a-5p, hsa-miR-3183, hsa-miR-186-5p, hsa-miR-4433b-3p, hsa-miR-548ay-5p, hsa-miR-371a-5p, hsa-miR-761, hsa-miR-4697-3p, hsa-miR-452-3p, hsa-miR-520e-3p, hsa-miR-30d-3p, hsa-miR-450a-1-3p, hsa-miR-3924, hsa-miR-485-5p, hsa-miR-548ah-3p, hsa-miR-424-5p, hsa-miR-122b-5p, hsa-miR-4779, hsa-miR-7705, hsa-miR-3620-5p, hsa-miR-548am-5p, hsa-miR-520a-3p,
hsa-miR-6731-5p, hsa-miR-520f-3p, hsa-miR-4482-5p, hsa-miR-5688, hsa-miR-196a-5p, hsa-let-7b-5p, hsa-miR-126-5p, hsa-miR-3127-3p, hsa-miR-4658, hsa-miR-6832-5p, hsa-miR-4661-3p, hsa-miR-377-5p, hsa-miR-3173-3p, hsa-miR-6814-5p, hsa-miR-30c-5p, hsa-miR-892a, hsa-miR-548an, hsa-miR-939-5p, hsa-miR-593-3p, hsa-miR-7977, hsa-miR-548h-3p, hsa-miR-6803-5p, hsa-miR-302b-3p, hsa-miR-3171, hsa-miR-138-5p,
hsa-miR-486-3p, hsa-miR-4324, hsa-miR-548l, hsa-miR-548aw, hsa-miR-622, hsa-miR-548t-3p, hsa-miR-6732-5p, hsa-miR-548w, hsa-miR-103a-3p, hsa-miR-4722-3p, hsa-miR-4757-5p, hsa-miR-4272, hsa-miR-942-3p, hsa-miR-449b-3p, hsa-miR-3120-5p, hsa-miR-4251, hsa-miR-4800-5p, hsa-miR-936, hsa-miR-548bb-5p, hsa-miR-4252, hsa-miR-6764-3p, hsa-miR-4318, hsa-miR-5585-5p, hsa-miR-373-3p, hsa-miR-548ak,
hsa-miR-3928-3p, hsa-miR-6888-3p, hsa-miR-3911, hsa-miR-98-3p, hsa-miR-5047, hsa-miR-4786-3p, hsa-miR-421, hsa-miR-4539, hsa-miR-3615, hsa-miR-766-5p, hsa-miR-26b-5p, hsa-miR-4418, hsa-miR-652-5p, hsa-miR-192-5p, hsa-miR-6756-3p, hsa-miR-603, hsa-miR-218-5p, hsa-miR-627-3p, hsa-miR-4728-5p, hsa-miR-15a-5p, hsa-miR-6883-5p, hsa-miR-6747-3p, hsa-let-7a-3p, hsa-miR-381-3p, hsa-miR-6513-5p,
hsa-miR-1252-3p, hsa-miR-371b-5p, hsa-miR-490-3p, hsa-miR-7846-3p, hsa-miR-30c-2-3p, hsa-miR-3065-3p, hsa-miR-103b, hsa-miR-1323, hsa-miR-7112-5p, hsa-miR-16-5p, hsa-miR-500a-3p, hsa-miR-455-5p, hsa-miR-519d-5p, hsa-miR-6871-3p, hsa-miR-6785-5p, hsa-miR-6502-5p, hsa-miR-5572, hsa-miR-5682, hsa-miR-519a-5p, hsa-miR-1266-5p, hsa-miR-4782-5p, hsa-miR-559, hsa-miR-193b-5p, hsa-miR-181a-5p, hsa-miR-513c-5p,
hsa-miR-198, hsa-miR-548j-3p, hsa-miR-1225-3p, hsa-miR-4740-3p, hsa-miR-6873-3p, hsa-miR-363-5p, hsa-miR-526a-5p, hsa-miR-2113, hsa-miR-182-5p, hsa-miR-4536-5p, hsa-miR-4735-3p, hsa-miR-18a-3p, hsa-miR-181b-5p, hsa-miR-362-3p, hsa-miR-215-5p, hsa-miR-6835-5p, hsa-miR-211-3p, hsa-miR-147b-3p, hsa-miR-130b-5p, hsa-miR-6734-3p, hsa-miR-7110-3p, hsa-miR-1249-5p, hsa-miR-4681, hsa-miR-3682-3p, hsa-miR-4476,
hsa-miR-7159-3p, hsa-miR-3529-3p, hsa-miR-4644, hsa-miR-4447, hsa-miR-524-5p, hsa-miR-8085, hsa-miR-2861, hsa-miR-3618, hsa-miR-548c-5p, hsa-miR-648, hsa-miR-4666a-3p, hsa-miR-6894-5p, hsa-miR-4474-3p, hsa-miR-4492, hsa-miR-3926, hsa-miR-6507-5p, hsa-miR-6069, hsa-miR-3689c, hsa-miR-2392, hsa-miR-5699-5p, hsa-miR-3942-3p, hsa-miR-661, hsa-miR-4652-3p, hsa-miR-186-3p, hsa-miR-1301-5p,
hsa-miR-6794-3p, hsa-miR-1343-5p, hsa-miR-6769b-3p, hsa-miR-4533, hsa-miR-519e-5p, hsa-miR-6797-5p, hsa-miR-548d-5p, hsa-miR-548ar-5p, hsa-miR-210-3p, hsa-miR-4506, hsa-let-7f-1-3p, hsa-miR-6791-3p, hsa-miR-6754-5p, hsa-miR-6762-3p, hsa-miR-579-3p, hsa-miR-204-5p, hsa-miR-3163, hsa-miR-1297, hsa-miR-1295b-5p, hsa-miR-455-3p, hsa-miR-767-5p, hsa-let-7e-5p, hsa-miR-6838-5p, hsa-miR-6755-5p, hsa-miR-27b-3p,
hsa-miR-3619-5p, hsa-miR-6780a-3p, hsa-miR-3166, hsa-miR-140-5p, hsa-miR-188-5p, hsa-miR-4274, hsa-miR-4480, hsa-miR-202-3p, hsa-miR-17-3p, hsa-miR-132-3p, hsa-miR-3659, hsa-miR-20b-5p, hsa-miR-1279, hsa-miR-129-2-3p, hsa-miR-6510-3p, hsa-miR-657, hsa-miR-548k, hsa-miR-4797-5p, hsa-miR-615-3p, hsa-miR-922, hsa-miR-548ac, hsa-miR-4723-3p, hsa-miR-4292, hsa-miR-873-3p, hsa-miR-548h-5p,
hsa-miR-452-5p, hsa-miR-6845-3p, hsa-miR-215-3p, hsa-miR-7160-5p, hsa-miR-873-5p, hsa-miR-6779-5p, hsa-miR-142-3p, hsa-miR-892c-3p, hsa-miR-6878-3p, hsa-miR-30e-3p, hsa-miR-523-5p, hsa-miR-7162-3p, hsa-miR-145-5p, hsa-miR-183-5p, hsa-miR-766-3p, hsa-miR-7847-3p, hsa-miR-548y, hsa-miR-6794-5p, hsa-miR-1257, hsa-miR-6875-3p, hsa-miR-548n, hsa-miR-6513-3p, hsa-miR-6791-5p, hsa-miR-3652, hsa-miR-6766-5p,
hsa-miR-519c-5p, hsa-miR-6876-5p, hsa-miR-329-3p, hsa-miR-98-5p, hsa-miR-3130-5p, hsa-miR-3689a-3p, hsa-miR-5010-5p, hsa-miR-3661, hsa-miR-4676-3p, hsa-miR-4753-3p, hsa-miR-548t-5p, hsa-miR-4491, hsa-miR-144-5p, hsa-miR-548as-3p, hsa-miR-4663, hsa-miR-7-2-3p, hsa-miR-6745, hsa-miR-6744-3p, hsa-miR-1283, hsa-miR-874-5p, hsa-miR-19b-1-5p, hsa-miR-4720-3p, hsa-miR-6836-5p, hsa-miR-4717-5p, hsa-miR-5189-5p,
hsa-miR-10b-5p, hsa-miR-548ae-5p, hsa-miR-7703, hsa-miR-649, hsa-miR-3150b-3p, hsa-miR-4802-3p, hsa-miR-7108-5p, hsa-miR-4323, hsa-miR-6770-5p, hsa-miR-367-3p, hsa-miR-1976, hsa-miR-663a, hsa-miR-1184, hsa-miR-5011-5p, hsa-miR-6776-5p, hsa-miR-4711-5p, hsa-miR-548x-5p, hsa-miR-4441, hsa-miR-3145-5p, hsa-miR-548ah-5p, hsa-miR-4267, hsa-miR-1277-5p, hsa-miR-605-3p, hsa-miR-3176, hsa-miR-5582-5p,
hsa-miR-199b-5p, hsa-miR-7975, hsa-miR-5010-3p, hsa-miR-379-5p, hsa-miR-216b-5p, hsa-miR-6792-5p, hsa-miR-3201, hsa-miR-124-3p, hsa-miR-338-3p, hsa-miR-1275, hsa-miR-18a-5p, hsa-miR-29c-3p, hsa-miR-5001-5p, hsa-miR-6740-3p, hsa-miR-4455, hsa-miR-153-3p, hsa-miR-1264, hsa-miR-509-3-5p, hsa-miR-4653-3p, hsa-miR-4776-3p, hsa-miR-1247-3p, hsa-miR-493-5p, hsa-miR-4660, hsa-miR-1273h-3p, hsa-miR-372-5p,
hsa-miR-200c-3p, hsa-miR-4483, hsa-miR-6787-3p, hsa-miR-4468, hsa-miR-6868-5p, hsa-miR-149-5p, hsa-miR-6511b-5p, hsa-miR-4537, hsa-miR-5571-3p, hsa-miR-7111-5p, hsa-miR-34a-5p, hsa-miR-938, hsa-miR-7974, hsa-miR-1912-3p, hsa-miR-518c-5p, hsa-miR-487b-3p, hsa-miR-6788-5p, hsa-miR-106a-5p, hsa-miR-6773-3p, hsa-miR-5698, hsa-miR-548az-5p, hsa-miR-802, hsa-miR-1321, hsa-miR-548ae-3p, hsa-miR-375-3p,
hsa-miR-3185, hsa-miR-4758-3p, hsa-miR-323b-3p, hsa-miR-4424, hsa-miR-7111-3p, hsa-miR-410-3p, hsa-miR-6844, hsa-miR-328-5p, hsa-miR-1-3p, hsa-miR-155-5p, hsa-miR-4528, hsa-miR-548z, hsa-miR-503-5p, hsa-miR-4314, hsa-miR-93-3p, hsa-miR-484, hsa-miR-302d-5p, hsa-miR-4472, hsa-miR-548b-5p, hsa-miR-4668-5p, hsa-miR-5588-5p, hsa-miR-4632-3p, hsa-miR-548av-5p, hsa-miR-6778-3p, hsa-miR-376b-3p,
hsa-miR-214-3p, hsa-miR-379-3p, hsa-miR-5196-5p, hsa-miR-6809-3p, hsa-miR-4733-3p, hsa-miR-2114-5p, hsa-miR-4524a-3p
